Organism: Mus musculus
Source: MSigDB 2026.2.Mm, Mammalian Phenotype Ontology

Members (57):
Afg3l2 Als2 Cfap276 Clcf1 Clp1 Cntf Cntfr Col25a1 Cp Crlf1 Dync1h1 Egr3 Epg5 Etv4 Fus Gas7 Gbx1 Gdf15 Gdnf Gdpd5 Gfra1 Gphn Hhat Hoxc10 Igf1
Kidins220 Kif21a Kif5c Kiss1r Lbx1 Lepr Lif Lifr Lmx1b Lrp8 Nefm Neurog2 Ngfr Nkx6-1 Nmnat2 Nrg1 Ntf3 Ntrk2 Olig2 Phox2a Ret Rhot1 Rnd3 Rnf220 Scyl1
Shh Smn1 Sod1 Tardbp Vit Zc4h2 Zfp106

Gene list: MP_DECREASED_MOTOR_NEURON_NUMBER
fewer than normal numbers of cells that innervate an effector (muscle or glandular) tissue and are responsible for transmission of motor impulses
Exact source: MP:0000939
